Organism: Homo sapiens
Source: Enrichr library ProteomicsDB 2020
Set type: proteins with high abundance in a cell line or tissue by mass spectrometry
Resource: https://www.proteomicsdb.org/

Genes (354):
AAAS, ADAM17, ADAT1, AGPAT4, AHDC1, AIDA, AK4, AKR1A1, AKR1B1, ALDH1L1, ALDH1L2, ANKRD46, ANLN, ANPEP, ANXA2, AP5S1, APMAP, ARHGAP29, ARHGAP35, ARHGAP39, ARHGEF18, ARL4C, ASAP1, ATP2B4, ATRN,
B3GLCT, BARD1, BCOR, BET1, BLVRA, BNIP3L, C14orf119, C15orf40, C8orf82, CABP7, CALR, CALU, CAPG, CAPZA2, CASP8, CASZ1, CBFA2T2, CCDC134, CD44, CD70, CD81, CDCP1, CDH2, CDK18, CERCAM,
CFL1, CHN1, CHPF2, CHST14, CKAP4, CLIC4, CLSTN1, CNN3, COL4A1, COL4A2, COL5A1, COL5A2, COL6A1, COL6A2, COL7A1, COLGALT1, COMMD5, CPNE2, CPQ, CRTAP, CRYAB, CRYZ, CSPP1, CTHRC1, CUTA,
CYRIA, DAPK3, DCLK1, DERL1, DNAJC10, DNAJC25, DNM1, ECE1, ECI2, EGFR, EHD2, EMP3, ENG, ENO1, ENO3, EPC1, ERAP2, ERC1, ERO1A, ESYT1, ESYT2, EVI5, EXT2, F3, FAAP100,
FAIM, FAM50A, FBN1, FBXO11, FCER1G, FERMT2, FKBP10, FKBP14, FKBP7, FKBP9, FLNA, FMNL2, FNDC3B, FRMD8, FSCN1, FSTL1, GALNT10, GFRA1, GGT1, GLIPR1, GLS, GNA12, GNB1, GOLGB1, GOLIM4,
GOLT1B, GPC6, GPI, GPN2, GPR180, GPRIN1, GPX7, GPX8, GTF2H3, GTF2IRD1, H6PD, HPCAL1, HRAS, HSP90B1, HSPA12A, HSPB1, ICAM1, IFITM3, IGF1R, IGFBP3, IGSF3, IL6ST, IPO13, ISG15, ITGA1,
ITGA5, ITGAV, ITGB1, ITGB8, ITM2B, KBTBD2, KDELR2, KDELR3, KDM6A, KIAA0319L, KIF1B, KIF3C, KIRREL1, KPNA3, KRTCAP2, L1CAM, LAMB1, LAMC1, LATS1, LDHA, LGALS1, LIN7C, LMAN2L, LMCD1, LMTK2,
LNPK, LOX, LOXL2, LYST, MANBAL, MANSC1, MAP1B, MAP3K2, MATN2, MCAM, MET, MICAL2, MMP14, MRC2, MSRB3, MYO1B, NCAM1, NCEH1, NCKAP1, NCLN, NDEL1, NDRG1, NNMT, NPC1, NPTN,
NRP1, NRP2, NUDCD1, OGFRL1, ORMDL2, OSBPL6, P3H1, P3H2, P3H3, P3H4, P4HA1, P4HA2, PACS2, PAPSS2, PARP16, PARVA, PDGFRB, PDIA3, PDIA5, PDIA6, PDLIM1, PEDS1, PFKFB3, PFN2, PGK1,
PGM1, PGRMC2, PHF12, PHF21A, PHYH, PKM, PKN2, PLA2G15, PLBD2, PLCB4, PLEK2, PLIN3, PLOD1, PLOD2, PLOD3, PLXNA2, PMM1, POFUT1, POFUT2, POFUT4, POLI, PON2, PPIC, PPP1CB, PPP2R3A,
PRKCSH, PROCR, PSENEN, PTER, PTGES, PTGFRN, PTGR1, PTK7, PTPN9, PTPRF, PTPRG, PVR, PXDN, RAB1B, RAB32, RAB7A, RALA, RALB, RALGPS2, RASA1, RCN1, REST, RGL2, RHOB, RIC8A,
RIN1, RNASET2, RND3, RNF185, ROR1, RRAGA, RRAS, RTN4, SAC3D1, SACS, SARS1, SDF4, SEC23A, SELENOM, SELENOS, SENP6, SEPTIN10, SEPTIN8, SERPINH1, SIK2, SIL1, SIRPA, SLC25A21, SLC25A32, SLC2A1,
SNX14, SOD2, SORBS3, SPIRE1, SPRYD7, SPTBN1, SREBF2, SRPRB, SSBP1, STARD13, STAT1, STC2, STEAP3, SUMO2, TAB3, TAPBP, TBX3, TENM3, TGFBI, TGM2, TMED9, TMEM65, TMEM9, TMUB2, TNRC18,
TNRC6C, TPCN1, TPI1, TPM1, TPM4, TPRG1L, TRAM2, TRERF1, TRIM16, TSPAN13, TTC21B, TTC4, TTL, TUSC2, UBE2B, UBE2J2, UGGT2, USP33, USP40, VAMP3, VLDLR, VPS13B, WASL, YIF1A, YWHAZ,
ZBTB2, ZFPL1, ZNF579, ZYX

Set: Renal RXF-393 BTO:0004207 P003812
